AT3G16280 binding targets (part 2 of 2)
Arabidopsis thaliana, Plant Cistrome DAP-seq (O'Malley et al. 2016)

Family: AP2EREBP
Product: Integrase-type DNA-binding superfamily protein
GEO sample: GSM1925026
Assay: DAP-seq on PCR-amplified, unmethylated leaf genomic DNA
Peaks: 13312
Target rule: peak summit from 1,000 bp upstream to 200 bp downstream of the gene start

Genes with a peak near their start, continued:
AT1G26100, PDE338, AT2G33170, AT3G52480, AT1G03106, AT1G05380, AT5G17040, AT1G72130, AT1G27213, AT1G69080, AT1G65032, CNGC16, AT4G31030, ICK5, AT5G18400, AT1G27480, AT3G45770, PRA1.B2, AT2G21187, AT4G29360, AT3G16710, DRP5A, THH1, AT5G09540, AT2G01023,
AT5G59385, AT1G10980, RSH4, AT1G60730, AT2G36695, AT1G70000, AT1G26640, AT5G06570, OPS, NRPB8B, AT3G61827, AT3G44950, AT1G71370, LAS1, AT1G60740, MYB3R-3, AT3G14320, SRO3, CIP7, AGP23, AT3G51500, AT1G55950, CAC2, MOT2, SERAT1;1,
AT3G15670, AT5G45280, CNGC10, AT2G29500, ATCSA-1, CDKB2;2, AT4G35725, AT1G79300, AT4G36105, AT5G49280, AT1G11220, AT3G14250, AT1G05140, AT1G59885, AT2G34100, AT3G32047, AT3G04970, AT1G46696, AT3G09750, AT2G39710, SNRK2.5, AT2G41475, AT1G53200, LDL1, AT3G61829,
ATHXK4, NF-YB2, UBP13, AT3G23090, OFP4, DRB4, BGAL2, ABCG7, AT2G44630, AT1G52342, AT4G01400, CNX7, AT3G01560, CYCD3;1, SAMC1, AT5G40980, AT3G07350, MIRO1, MORF6, AT1G07728, AT1G04830, NOL, AT4G38052, AT1G30790, AT3G51980,
PYM, AT2G33655, AT3G24840, AT1G12440, AT5G16280, AT4G38552, AT5G55220, AT3G52030, AT5G25210, AT3G55940, AT1G08890, MIR864, AT1G31410, AT1G63540, PRA1.E, NF-YA10, ADF6, PHT3;1, IAA5, AT4G28410, AT4G18970, SUC7, AT3G13175, TBL21, FLA18,
AT2G02061, PAPS3, AT4G37820, AT2G30300, CCD7, AT5G07570, AT5G57510, CBL3, SNRK2.3, TRM5, AT2G25735, PGGT-I, AT1G53345, AT1G14910, AT5G11900, AT1G72070, AT5G59305, AT5G16210, AT4G39610, FAR8, AT5G07420, AT5G19440, AT2G23118, TOPP7, AT5G03285,
AT4G21140, AT4G13400, GB2, AT1G68580, AT3G07890, TRS120, AT1G75280, AT3G05170, AT3G19910, AT2G41178, AT2G22070, AT3G13700, AT4G34300, AT2G18720, ChiC, PHB4, AT5G15820, AT3G56510, AT5G14580, BGLU42, AT5G63830, ZAP1, AGP17, AT2G38365, AT3G20720,
SRS7, AT4G33070, AT4G18300, TRX5, AT5G01595, AT4G30097, AT1G68270, PMZ, AT4G34480, AT1G44780, AT5G15910, AT1G76970, BETA-VPE, MAPR2, AT4G16190, CRT1b, AT1G65920, AT1G56710, SWC2, CPK32, AT3G28230, AT3G07450, ATRER1C1, AT5G66910, CRK26,
LSU3, AT5G27470, MGD1, AT1G75000, AT4G21903, UCC3, GAUT15, AT1G16520, AT5G13210, AT5G05190, AT5G46874, AT2G31940, AT1G67280, CXE12, MYB46, ERL2, AT3G59830, SK20, AT4G23900, TCP17, AT5G39600, AT2G01070, AT3G07790, AT5G47300, SDH4,
AT3G01810, AT4G04223, BZIP25, GLR2.3, ACS10, AT2G45780, RABA4B, AT1G13350, LOX5, AT5G40790, GH9B7, PLP3a, AT5G53720, AT3G07000, AT2G19300, AT5G54531, ACD32.1, RECQL2, AT3G60540, ACA8, AT4G23760, MYC4, AT4G26940, AT2G05812, AT5G09380,
PHOS32, AT2G04190, ABCG12, AT4G13615, AT3G26130, OPT8, AT3G50860, AT1G19310, AT4G08170, THM1, AT3G60410, AT3G57780, OHP2, AT4G25707, AT5G47550, UMAMIT9, APC4, MYB99, AT3G23160, AT1G54500, STY1, PMAT1, AT3G22070, AT3G45760, VPS35C,
CAM5, CAT4, BAG5, AT3G54940, OEP6, AT1G49250, EXLA2, AT4G17260, AT2G46140, AT3G03847, AT4G27790, AT1G01930, SLP2, PnsB3, AT3G27027, AT3G52470, AT5G39365, AT4G20840, AT2G43137, AT1G27470, NFU1, AT1G32928, AT1G64330, RWA2, AT1G72530,
AT1G23270, AT5G47480, AGP6, PAP8, OTLD1, AT3G44800, ADT1, AT5G65400, AT4G22610, AT5G05310, AT3G48550, AT2G43630, AT5G26850, SPA3, DEP, EXO70D1, AT5G62110, AT4G30240, AT3G15290, TBL41, AT1G66820, PRHA, AT3G43583, AT1G09220, AT3G49990,
AT1G27640, ROC5, TMT2, AT2G24683, AT5G04267, MYB25, AT1G12665, AT1G76728, AT3G53294, TAF2, AT1G03760, IDH-V, SDH7, G3Pp4, AT2G40760, AT3G56790, AT3G09980, AT2G42550, PPT1, AT3G26950, AT3G54400, TPPC, AT5G49138, AT1G50910, ARGAH2,
AT5G53270, AT4G15010, AT5G40310, AT5G20225, AT1G78280, AGD13, AT2G24230, ATGRIP, AT3G13740, AT3G25400, scpl39, AT3G56260, AT3G29800, AT3G57470, GAPB, AT3G48450, AT5G27120, AT2G02023, AT2G39415, CCD1, AT4G30760, UTR1, AT1G78530, RABA1b, AT1G80380,
HCF152, AT1G05030, AT5G62620, AT5G11325, AT2G23390, AT2G40450, AT2G33705, AT4G38760, RIBA2, AT4G22265, AT5G35160, CLE13, XTH31, AT4G28460, LSU1, AT2G46120, AT5G57060, AT1G11100, AT2G03380, AT4G17350, CUL1, NAC050, AT1G71828, AT3G08636, UBC13,
AT2G25737, NUC-L2, AT1G32172, AT2G40116, H2AXA, AT1G62010, ACA4, MSS1, AT2G38730, AT5G49215, AT3G28450, MBAC1, PAD3, AT1G22830, AT5G25070, AT1G19690, Tic20-I, AT4G20290, GH9C3, AT1G16489, EMB3127, AT5G55856, NET4A, HSFB2A, OEP16-1,
CYP96A5, ACBP5, AT1G06148, AT3G17920, AT3G55680, PAP9, NUFIP, AT4G00160, GSTU23, BAS, PELPK2, AT3G14890, IQD3, AT3G13882, SAUR26, EDA30, SSI2, AT3G10760, AT2G14289, AT1G01240, GLE1, AT4G12005, ABCA2, AT1G23030, BT3,
PERK15, AT1G34315, AT5G65990, RSW3, AT2G40860, AT1G36095, AT2G47830, XXT5, MIR416, AT5G50040, AT4G14500, AT1G15170, SAUR29, AT5G11230, EMB1789, AT5G15581, AT1G74370, AT5G41470, AT4G06534, GBF2, AT4G37170, AT3G04650, AT3G50337, AT1G12064, AT3G54625,
TNO1, AT1G15150, AT1G77940, AT4G17718, AT5G11225, ALG12, PMAT2, NRPB9B, PnsB1, AT4G14320, AT2G05590, AT1G30780, GLP10, AT5G64480, FUT8, AT3G15200, AT1G16930, AT1G06730, TBL23, TAF12, ALMT9, MIR168b, AT4G36210, AGL75, AT5G03810,
SPHK2, AT2G34300, PRA8, EXPA21, AT1G48145, CYP96A4, AT5G13560, AT3G01620, UBQ1, AT1G78070, FEI1, AT1G23220, BGLU10, AT2G43240, AT1G24290, CCR1, LTI78, EDA3, AT3G19200, AT5G17390, AT3G14220, PAG1, AT4G22380, AT3G24850, AT1G29790,
AT4G38050, AT1G61750, AT4G15750, AT3G59070, AT5G17540, AT5G64670, CRD1, AT2G19630, AT5G66060, AT4G13590, AT2G41730, AT1G53010, AT4G20210, PHOT2, CLE43, AT2G25130, AT4G08555, AT1G29530, AT3G18773, AT5G14011, RHS12, AT1G62422, STOMAGEN, EMB2730, AT2G01010,
AT1G34630, ARF10, EXPB1, GSA1, NTMC2T6.2, AT4G09520, GolS1, TPX2, AT1G52630, CSLC6, AT1G34220, GAUT11, AT2G40460, AT5G40316, ARF16, AT1G03020, AT4G01140, AT2G33051, AT1G73875, TRX3, AT3G02700, CNX2, AT3G07470, MORF1, RAP2.10,
AT4G31570, AT1G71530, AT5G62580, PRK5, AT5G43420, ACHT4, AT2G42310, AT3G32160, AT3G49400, AT5G35100, LAG13, AT1G27135, AT2G34060, FDM3, AT1G33230, AT4G13110, TET2, PAD2, AT2G41710, AT1G80530, AT2G37370, AT3G54510, AT3G15590, ADR1-L2, AT3G02270,
AT4G32272, AT4G29090, OPR2, AT5G03460, CKS, SPS2F, AT5G67610, AT5G05180, ALC, UGT71B6, NAC13, WVD2, J3, AT2G17845, AT5G44980, AT1G22890, CYP71B22, AT5G57460, ACR7, AT2G44310, EIF2, AT1G27890, AT5G11650, DHAR2, AT5G50450,
HTA12, CHR8, AT1G71290, BBX32, AT5G41350, AT3G12030, AT2G42975, sks3, AT4G38405, AT2G27500, AT5G08770, RUS2, CHX18, AT5G53080, AT2G39100, AT3G17130, AT5G42210, AT1G10747, AT1G01230, AT4G16980, AT5G03030, DSPTP1, AT3G25870, AT1G21050, RPA70C,
UBC17, AT3G43290, AT1G78880, AT5G53420, MEE44, AT1G02710, AT1G21680, AT1G68250, RHA3A, DRH1, LKP2, AT3G55290, CRK42, AT1G80640, AT1G18265, VIP2, AT2G38030, PAO3, AT4G03120, FBP7, AT1G78882, AT2G25760, AT5G18180, AT5G64230, AT1G03220,
GAPCP-2, AT1G73940, AT4G01960, ARLA1C, ATMAP4K ALPHA1, SFGH, AT5G39785, AT2G20635, GTE8, AT4G01130, MED32, AT2G40400, UGT72B3, AT5G18700, AT3G50925, P5CS2, AT1G29630, AT3G12950, AT1G77770, ADS2, AT4G23540, AT2G17940, AT4G29000, AT2G03490, AT5G56075,
AT2G39540, OMT1, AT1G18745, FLA17, NDL2, AT1G02305, AT4G12600, AT3G58795, ORP1C, NRP1, AT3G07860, AT1G61400, AT1G25400, RIN3, AT4G02840, AT1G65030, AT3G05670, AT3G09870, AT2G42520, WRKY8, ATPXG2, AT1G69860, BETA-OHASE 1, AT2G05260, AT4G38940,
AT1G73885, AT2G35470, AT5G51900, RIE1, AT4G29400, AT2G37810, SK6, WIN1, AT1G69790, AT1G19530, AGL30, EXLA1, AT1G22270, AT2G13690, AT2G20830, MED10A, AT4G14096, CYP716A2, SUVH3, AT5G51960, WRKY58, AT2G45540, TAF13, AT3G17430, EMB3135,
AT2G45460, AT4G19890, AT2G43490, NAC069, GH3.1, AT5G39410, GCL1, AT5G11780, ZCF61, AT1G67920, AT2G21440, ATA20, AT1G56423, PRP2, AT2G31580, AT2G25950, IRX15-L, AT2G28720, MPK4, AT5G59950, AT4G21580, AT1G28650, FRS6, AGL67, AT1G13370,
CESA1, SEX4, MGP4, AT5G43950, AT1G29041, AT5G56590, IDH-IV, AT2G43140, AT4G34415, sks5, MYB80, AT2G21690, AT1G45248, AT4G00030, AT5G66710, AT2G46915, AT3G06990, ATCSLB05, AT1G58037, AT5G08390, AT4G08330, AT2G20723, AT5G48750, AT4G19180, AT5G04420,
MYB3R-5, AT3G44280, MIR824, AT4G19191, AT2G15695, AT4G01000, AT5G27980, AT1G80130, AT2G29654, AT5G33393, AT3G18310, AT5G67290, AT2G47680, GLX2-5, AT1G47271, CWLP, AT2G41225, AT1G68570, AT5G11416, MAP1D, AT5G58005, AT3G18880, AT5G17150, AT2G37320, AT5G16200,
IQD20, AT4G04221, APTX, GSL12, AT5G17380, AT3G54630, ACHT3, AT2G27680, AT3G14880, AT1G65020, EHD2, AT2G21520, AT3G60090, AT4G29980, AT1G62730, AT1G47390, AT5G39493, WAG2, AT3G60380, AT4G17180, AT1G55630, AT1G76640, AT4G16270, ROC3, AT1G75090,
PBC1, AT5G49525, AT3G61320, AT1G47920, RMF, GH9B18, AT1G63410, AT4G16200, AT1G20110, TPR2, SHS1, AHG1, AT3G53402, SRF8, AT2G05920, AT2G04540, BGAL3, AT5G11570, AT2G20940, AT1G74130, NP3, AT1G75891, AT1G12760, MAN5, AT1G77840,
SYP61, AT5G34780, APK1A, MFP1, GATL2, AT5G61710, AT1G09870, AT1G61575, DGK7, LBD42, BZO2H1, NTMC2T5.2, SFR2, AT3G48460, PME1, RWP1, PDE340, AT2G31220, ALE2, ALF4, AT5G37070, HVA22H, AT3G19520, AT5G46080, AT3G04040,
AT1G80750, CSN5B, AT1G72880, AT1G23610, AT1G47265, RLK902, AT5G11970, XRCC3, AT1G04684, AT5G39350, AT5G21090, AT3G49796, AT1G65830, CDPK1, AT1G12000, AT5G22620, AT3G01720, FAD6, AT3G15240, AT3G49970, AT3G43480, MIR169l, AT5G43410, AT5G19960, AT2G31218,
UBP2, GAD2, AT1G19500, AT2G43138, AT1G48660, AT1G60230, VDAC4, AT3G09585, AT1G02210, AT1G67365, AT5G03430, AT4G10820, AT4G20420, AT5G41908, AT2G22155, GILP, AT5G61140, SCAMP5, EULS3, AT4G17760, AT5G01910, AT1G33670, AT5G42850, AT1G78230, AT3G13690,
AT5G13350, AT4G00200, AGL98, PYL11, AT5G19420, AT3G46570, AT1G12890, AT1G43665, AT1G09310, GLR2.2, AT2G13440, AT5G52420, AT1G49500, AT1G72160, CYP705A18, AT2G34050, AT5G41280, GATA20, AT1G12870, AT3G18282, AT3G03320, AK-LYS1, ABCI21, AT1G04945, AT5G22320,
AT1G09483, MUM4, AT1G37162, AT5G13260, TPI, AGL97, AT3G15548, AT5G42250, SHN2, AT1G19710, PDCB1, AT3G02420, AT1G71410, AT2G38420, EML3, AT1G22610, AT4G34930, AT3G17720, AT3G44970, PRP4, AT1G56385, CYSB, AT4G14090, DL1C, AT1G80550,
PSBO1, ST2A, RALFL24, PAP21, AT3G49725, AT4G02310, AT3G07750, AT1G80745, AT3G56420, AT1G16480, CYCD7;1, AT4G14300, AT5G63380, VTE5, AT1G24735, AT5G35870, AT2G37585, AT1G42525, AT4G16490, ERD14, AT3G23570, AT1G32020, AT5G58030, AT2G19410, ZF14,
ALS3, AT4G37550, AT5G61330, AT1G09640, AT4G00467, AT1G71420, AT3G21790, AT4G38030, Tic20-II, AT3G30460, AT5G08320, AT5G63690, AT1G15590, AT4G03298, AT3G22421, AT1G77010, AT2G43450, AT1G49200, AT3G28216, ACS5, ASIL2, ABCG31, AT5G33280, AT3G27110, AT5G20790,
AT5G19950, AT3G27220, AT2G21080, AT2G21180, AT3G23300, AT3G16350, OTP43, AT2G40130, AT3G08640, SDG11, AT2G33640, AT4G13130, AT2G24300, BHLH92, GAMMA CA2, MSR2, TIC55-II, AT3G01160, AT5G18430, TET14, AT4G12240, AT4G10190, AT5G63940, AT1G66020, AT3G57480,
AT3G02900, PEX12, AT1G13390, AT2G40780, AT1G30800, FAS2, SPH1, VAB1, DPMS2, AT1G70050, AT5G58750, AT4G26005, ICL, CHX25, AT2G25690, AT5G58980, AT5G54040, GATA16, AT5G05400, AT3G48600, COR413IM1, AT4G19190, AT1G11765, AT5G57300, AT1G01810,
ENODL19, AT3G04780, GRP5, AT1G76620, AT3G55930, SHY2, AT4G35730, CESA5, AT1G03260, AT2G47850, PDE135, AT1G60900, CLE41, AT2G47970, PAO5, PPa4, AT5G49610, AAO3, AT5G38155, AT1G03370, AT1G08005, AT4G27720, AT1G80940, AT4G02940, AT5G14050,
AT3G51660, AT1G54520, INH3, TIM13, AT4G21902, AT5G54720, AT4G28920, COR15A, AT1G67050, CYP71B8, AT3G41761, AT4G33380, AT2G36140, AT2G42970, PHT4;3, AT1G04560, AT1G49650, AT2G28600, AT5G37550, VDAC2, AT1G66870, NCRK, AT3G15055, AT2G05645, PDC3,
AT1G44790, CDKB1;2, GRF8, AT3G55570, AT5G24500, NUDX26, AT3G25716, AT1G11640, CPK15, AT3G05980, GH9B14, ISA3, AT3G02790, FATB, AT3G06150, SKS6, APE1, AT2G01680, KNAT5, AT3G32030, ARR6, AT1G76800, AT5G61400, AT3G25580, ARIA,
AT5G56050, AT2G32070, AT3G15570, AT1G26500, AT3G13350, CYP705A23, LRL3, AT1G68700, AT5G63130, AT1G16840, AT1G51820, AT4G14310, AT1G31150, AT5G37470, GONST2, AT4G25660, AT4G39985, AGT2, LOG9, CLPP3, ATK2, AT5G07310, AT5G28660, AT5G14450, AT3G61870,
AT2G25185, PWD, AT5G67010, CLPP6, AT3G47540, FP6, CPSF30, RSZ22, AT3G02740, AT4G10030, RHM1, AT3G10810, PLA2-ALPHA, MEE31, AT2G27310, AT2G39420, TCP20, AT3G16850, AT5G06750, HOL2, RBL6, USP, MEE4, AT3G03280, WDR55,
AT4G17420, AT4G10330, AT4G29440, AT4G36032, AT5G40540, CYP72A7, NAGS1, ABCB22, AT3G17675, PGM2, AT5G37840, AT5G08200, RACK1C_AT, AT3G04854, LYK4, GIK, AT2G15555, AT2G37310, GH9B8, CDKC2, AHP5, AT1G63820, AT2G12290, PUB9, AT3G29300,
AT3G03100, AT1G71430, AT2G25625, CIPK13, ABCA8, HBP5, AT2G34380, AGL34, AT4G20080, Hop1, AT1G53530, LEA4-5, TET3, MIND, AT1G76020, ZFP2, AT1G21660, AT3G18170, AT1G34110, AT5G09975, AT4G33370, AT3G02290, AT5G08780, AT5G56140, PrfB3,
XTH13, SAP10, AT1G54890, TBL43, CLASP, AT5G12100, DPBF2, AT3G01325, VHA-A3, AT2G08986, UPL2, AT5G40830, AT5G11980, PMT6, AT4G39360, AT4G39615, AT5G61495, UBC12, AT5G25960, NPX1, RANGAP1, AT1G34047, AT3G55760, AT3G19630, AT2G20784,
VPS46.2, U2AF35B, HMT-1, CLPC1, OFP7, PEPKR2, AT5G15260, AT4G19130, TBL42, RABH1a, CYP81F2, STP6, AT1G17620, AT1G76590, TOM3, DOF2, OLEO4, AT4G16450, AT5G65880, AT5G64680, NIC3, AT1G15830, AGL65, AT2G05765, AT2G40233,
GolS2, LCR28, AT2G04100, IAA16, AT3G56470, AT5G66840, GATL4, AT3G53170, JMJ14, ASA2, AT5G56040, AT2G46290, AT5G13830, LPP3, AT4G11845, AT5G14790, SIP2, AT4G40000, AT4G22290, EMB2795, AT1G09575, AT2G16955, AT2G41610, AT5G62660, PSK1,
AT1G28610, HPR3, TRZ4, AT1G26490, PRF5, AT1G07170, AT5G11960, AT4G23730, AT3G03970, SHT, PSY1, AT5G17360, AT5G03100, AT1G11740, AT2G43500, AT5G09960, FEI2, AT2G38410, BOR5, AT2G03360, AT5G45360, PSBQA, ATK1, AT3G01950, LARP6a,
AT2G32350, AT1G67950, AT3G60650, GDI, AT5G50020, ELC, AT2G47690, AT4G03950, AT3G23171, AT3G45443, AT1G64255, AT2G34370, KNAT2, AT3G58610, AT1G29540, BUBR1, PRN, AT5G16160, LNO1, AT2G26050, AT2G16750, ORG4, AT5G57310, IQD25, CPK4,
RGF6, RHL41, AT2G19460, AT1G10690, CNI1, AT3G27640, SVL4, PLA2-BETA, AT3G21660, AT2G42170, CHX14, ARSK1, AT5G54540, CHL, WIH1, AT1G62330, AT3G13335, AT1G01940, ATG8C, PYL5, FBS3, AT3G06070, MTO1, ROL5, BSK3,
RCAR1, GPAT8, sks17, GPDHC1, AT5G27870, ATN1, ASHR2, LEA18, PIN5, CRF8, AT5G41920, NFU4, AT5G01780, AT5G09390, AT3G60320, PEX11E, AT2G04865, SCAMP2, AT1G61620, AT3G32036, AT1G44542, AT2G27830, DOF6, PnsB2, AT1G23074,
NIMIN-2, AT2G28450, AT1G62301, RTFL4, NKS1, AT1G71865, AT5G10110, AT3G61080, ABR1, TOPP9, AT2G45710, AT3G01572, eIFiso4G1, ECR1, AT1G78780, AT5G45910, PAT2, AT5G51840, AT2G03370, GK-1, PIA1, GSL04, AT2G21480, CEL5, AT3G01850,
AT5G47660, AT3G25640, AT3G22057, AT5G12470, AT2G40600, AT2G36571, MIR169n, AT4G03610, AT4G15770, LBD16, GATA11, AT3G49410, AT3G62620, emb1473, AGL15, AT3G24780, AT5G36900, KT1, AT5G02960, SPPL4, ACD1-LIKE, UBP25, AT2G07440, EDM2, AT2G40280,
AT3G62710, AT5G42895, AT1G23250, EDA11, EMB1968, CAM3, DCP2, ROC7, SUT2, XTH8, ATCHR12, ERG28, PIP1;4, AT1G62333, CTF18, AT3G14870, AT2G10921, XYLT, COQ3, AT3G06545, AT1G74240, AT4G00670, AT4G36245, PEX11D, AT3G19920,
PMM, AT4G02760, HCF107, AT1G78760, AT2G43445, AT5G16100, AT2G45434, MUB4, AT4G26480, SGT, AT1G66500, AT5G38730, AT5G14210, AT5G25080, AT1G21770, AT1G75370, AT2G28330, GDU6, AT2G14045, Fes1C, AT3G51915, AT1G28685, AT2G36145, AT4G22800, AT5G10700,
AT4G15475, AT2G22900, AT2G31140, AT3G55920, PERK4, AT2G44175, AT4G37445, YUC8, ABCB1, AT1G11390, AT4G01200, AT2G44800, AT3G46070, AT4G02555, AT3G56670, AT2G15860, SCP2, AT1G11930, DEAR3, AT2G31005, NIMIN1, UGT78D3, AT5G06980, Phox1, AT4G14530,
CLC-D, AT2G42300, AT3G58420, HSFA3, AT1G55840, MIR777, AT1G65080, AT3G19470, KEU, AT2G38350, AT3G52620, AT3G13228, AT3G60270, AT5G42640, RTFL19, ATSPO11-1, PERK10, AT4G08540, AT3G05550, CKB1, AT1G02070, AT3G61200, TRFL5, HGO, AT1G20460,
UBP12, HFR1, MIR165b, AT2G18560, PHS1, UBP1A, SK13, At1g78690p, AT5G13340, AT5G35760, BBX14, AT2G41670, GT2, PP2-B11, AT1G72110, RPA32B, CLPS3, PH1, ACS8, AT3G05540, AT2G43440, AKRP, SYP123, TROL, AT2G46490,
AT5G49555, AT3G20966, AT5G44820, AT1G56350, AT5G61050, AT5G60460, bHLH093, PBC2, AT2G23840, AT2G38690, AT4G36580, AT3G30778, AT2G37195, AT3G19990, TLP1, AT3G06778, ATS1, AT1G22040, AT3G01210, AT5G06700, HVA22A, GAUT9, HK3, AT4G09649, AT4G09830,
AT2G18193, AT3G16530, AT4G26040, GSTU10, SGT1B, REV, MYC3, BAG2, AT2G22088, AT5G35460, AT5G26260, AT2G34910, NTMC2T2.1, ATGLR1.2, AT1G76380, AT5G23920, SNRK2.1, AT4G39520, AT1G04910, LCR76, CAM4, AT1G22885, AT4G31470, AUG2, AT5G41850,
AAE3, AT5G18850, AT5G15520, CLPS5, AT1G78890, TPC1, AT5G41265, BZO1, cpHsc70-2, AT5G61412, AT2G36220, ERF9, PRA1.B6, AT5G02021, SYP21, SRO5, AT1G20490, AT1G19970, MED9, AT5G21100, AT1G15860, AT1G75295, AT3G13310, PLC1, AT2G06845,
AT5G01750, AT4G36500, ABCB16, AT2G42290, UMAMIT44, AT4G11270, MIR172b, AT1G59860, AT2G24615, AT4G01700, AT4G19410, AT1G11125, AT3G54910, PRA1.B4, AT4G01703, KNAT3, SPL1, AT5G42110, AT4G31430, AT2G43160, RHON1, AT1G58235, AT3G17640, AT4G02420, LHT2,
AT1G79170, AT1G68470, AT1G71690, RR20, AT5G39470, AT1G55040, XRCC2, AT2G17630, AT5G24000, AT1G09280, 4CL8, AT1G06000, AT1G80230, NATA1, AT5G67630, FIO1, AT1G51720, AT3G60070, AT2G25697, AT5G35180, AT2G41800, AT1G67350, AT2G13450, CAT5, GSTF7,
AT5G11425, AT4G13070, AT1G13820, AT2G10602, AT1G74545, AT3G24542, AT2G33847, AT5G02615, AT3G11890, PHR2, RAV1, AT5G35930, AT5G01740, PRMT11, PDF1.2, AT3G09550, AT1G79030, PTP1, AT3G06390, MYB112, AT5G13810, AT2G32040, PAP25, SD1-29, AT2G44640,
MGT7, CYSA, MYB65, AT2G41870, AT4G30650, AT2G20780, GPAT6, AT5G19110, ML4, AT2G01540, AT5G07030, AT5G58530, SUVR4, AT5G10820, WRKY3, AAPT1, AT5G22875, AT3G47341, AT2G37980, NAC027, AT1G58170, AT2G16019, AT3G04732, EXPA14, ECT6,
PYL12, AT1G43666, AT1G22200, AT4G12050, AT1G34340, AT5G49448, AT1G16650, AT1G61640, AT3G03890, AT1G29270, SIP3, AT3G60730, ATPUP13, AAR3, AT3G04140, AT2G43580, AT4G22580, AT3G55840, ASG3, AT3G05400, NTMC2T6.1, AT3G09440, AT2G23120, AT1G70480, AT5G48980,
AT1G22720, AT5G38240, NOXY38, AT4G39345, AT1G50980, CYP709B2, AT5G15140, AT3G14431, ARL1, BON2, AT3G23420, SULTR3;2, TET13, AT3G49830, AT5G66816, AT3G27865, AT1G17147, AT1G52660, NAP57, AT2G26692, LAF1, TOM5, AT5G44565, AT4G37175, AT3G25880,
AT3G45050, SD3, MIR156h, TUA6, RPE, AT4G31441, AT5G61170, UNE2, LRS1, AT1G73020, AT3G47850, KIN1, AT4G34090, NAC058, DRT102, AT3G50270, AT3G10440, AT3G09030, G6PD5, AT1G11608, MYC2, UVI4, SCRL23, SWI3C, HVA22D,
AT5G51360, EHD1, AT3G27025, AT5G10980, CXE17, AT3G18362, AT3G58210, AT3G01490, AT4G12650, PPC4, ABCI18, SNF7.2, PFD1, MEB1, AT3G26080, AT1G51370, AT3G22980, GER2, XTH6, GRP20, AtIPCS3, AT5G04670, AT1G04985, AT3G03980, DBP1,
TT5, AT5G59240, AT4G17540, AT4G19140, BGLU15, FAR1, MIS12, B73, MIR398a, RAB8, AT3G44850, PIS2, AT2G15345, AT3G24080, GH9B5, MTM1, AT3G07025, AT2G33420, iqd2, AT5G17830, PI4K GAMMA 1, AT4G33905, PK1, AT3G45965, AT1G58007,
PMEPCRF, AT2G03690, AT2G25530, AGL94, MAN7, AFH1, PUT5, AT5G02870, AT1G47340, YSL5, APL, AT5G53590, AT2G14285, AT3G09340, AT4G10270, AT1G11550, AT1G50450, AT3G50650, AT1G77340, ROPGEF11, SOB3, AT1G47813, AT5G28550, AT1G49750, AT1G30920,
AT1G69430, ATGSTF13, AT2G42920, AT4G32350, AT5G19290, AT3G06895, AT3G03990, OASC, AT1G57613, AT1G33265, AT5G34871, GATA6, AT1G27100, ROXY1, AT1G19110, LPP2, AT5G49110, AT2G14520, AT1G07870, AT4G28550, GATA12, AT3G46990, TSC10B, EMB3103, AT1G20967,
AT1G54290, AT2G31990, AT1G29660, PP2-B6, NG1, AT4G26540, AT4G15765, CYP718, emb1129, DGS1, AT1G04360, AT5G49900, AT5G03640, MLO3, AT3G19560, AT2G37240, HGPT, AT1G74410, AT5G01280, AT5G63820, JAZ3, AT5G11770, AT1G78060, PTAC13, OPR1,
MCM10, MCT2, AT3G11285, AT5G59450, AT5G43120, AT1G66480, AT4G14490, DL1D, P1R3, GALS1, AT2G42150, AT1G68180, SDE5, ATB BETA, AT5G54855, MCM2, AT3G42180, AT2G44060, AT2G37555, AT1G27150, EC1.4, AT2G37020, AT1G60545, AT5G10120, AT1G75710,
AT5G52450, KCO3, AT5G17720, AT2G29520, AT4G05340, AT4G11440, AT3G02930, AT5G50090, AT4G27560, AT1G76050, scpl50, RALF1, SUN2, AT4G02370, TRM4, RLP38, AT4G08691, CYP71B10, PUP14, AKR4C10, CGL1, BSK10, MAF1, HMGA, AT1G12380,
AT3G02250, AT1G11820, FZR3, AT1G68940, AT2G07750, AT3G26115, TEX1, PAE2, AT1G01471, AT1G14940, AT1G66235, AT1G11560, PI-4KBETA2, AT3G55350, AT1G44770, PAI2, AT3G28321, AT2G41810, AT1G66360, AT1G19680, FRS4, SS1, AT3G24068, ABA1, AT4G09690,
AT1G19400, PIRL9, NAD-ME2, AtPOT1a, BGLU7, PLA-I{beta]2, ESE2, ERD3, AT5G37480, HAI3, AT4G38410, GlcNAc1pUT2, AT4G36090, AT1G77420, RBK2, AT3G06320, AT2G34230, AT5G20950, AT2G34224, LACS9, MSR1, TIM17-1, AT2G05510, AT2G40770, AT5G12930,
AT4G14360, Nek7, MUR3, ARF1, AT5G60820, UMAMIT16-psi, SDH1-1, ASG4, AT3G44840, AT3G26470, AT5G06755, AT1G60505, AT5G48900, CYCB1;5, PFK7, AT3G50790, AT1G06840, AT3G03405, AT2G27430, CPSF73-II, AT5G58990, CER9, DYT1, AT2G39240, AT5G66150,
WAG1, AT5G05750, AT3G45680, SBP3, AAE12, AT3G43840, AT1G66540, ESL1, ATVPS33, SAUR27, AT4G31480, GLP9, GLC, AT2G18190, KEA1, AT4G36010, AT1G63830, MUB5, AT3G30456, VEP1, SLK2, PEX13, AT5G22070, AT1G13608, CYTC6A,
AT1G11785, AT3G23770, AT1G24620, AT5G15300, AT4G39986, SYP31, TLP2, PFD5, AT1G09730, AT4G35025, CPK16, AT5G07950, GOS12, AT2G01021, AT1G79290, CLUB, AT1G47497, MGT4, AT5G01290, CINV1
